# subaortic stenosis

Organism: Homo sapiens
Source: Harmonizome dataset HPO Gene-Disease Associations
Set type: phenotype
Association: gene-phenotype associations by mapping disease genes to disease phenotypes
Measurement: association by data aggregation

Genes (8):
- MYH7 (myosin heavy chain 7)
- HDAC4 (histone deacetylase 4)
- CAV3 (caveolin 3)
- TAB2 (TGF-beta activated kinase 1 (MAP3K7) binding protein 2)
- MYLK2 (myosin light chain kinase 2)
- CEP57 (centrosomal protein 57)
- NKX2-5 (NK2 homeobox 5)
- PTPN11 (protein tyrosine phosphatase non-receptor type 11)

Link: http://compbio.charite.de/hpoweb/showterm?id=HP:0001682
